# visceral heterotaxy 9

Organism: Rattus norvegicus
Source: Rat Genome Database disease ontology annotations
Evidence codes: ISO sequence orthology

A visceral heterotaxy that is characterized by randomization of organ laterality, resulting in defects such as situs inversus and dextrocardia and that has material basis in homozygous mutation in the MNS1 gene on chromosome 15q21.

Genes annotated directly (1):
- Mns1 (meiosis-specific nuclear structural 1): ISO from OMIM; ISO from ClinVar PMID:25741868

Identifier: DOID:0051023
Synonyms: autosomal visceral heterotaxy-9 with male infertility; HTX9; Visceral Heterotaxy 9, Autosomal
Parent terms: is a autosomal recessive disease; is a male infertility; is a Visceroatrial Heterotaxy, Autosomal Recessive
